Organism: Homo sapiens
Source: Enrichr library Rare Diseases GeneRIF Gene Lists
Set type: genes associated with a disease
Resource: https://www.ncbi.nlm.nih.gov/gene/about-generif

Genes (113):
- STAT4 (signal transducer and activator of transcription 4)
- TNF (tumor necrosis factor)
- FOXL2 (forkhead box L2)
- ASTN2 (astrotactin 2)
- TCF7L2 (transcription factor 7 like 2)
- CD14 (CD14 molecule)
- HLA-DRB1 (major histocompatibility complex, class II, DR beta 1)
- CYP19A1 (cytochrome P450 family 19 subfamily A member 1)
- RNR2 (RNA, ribosomal 45S cluster 2)
- KLF6 (KLF transcription factor 6)
- HLA-DQB1 (major histocompatibility complex, class II, DQ beta 1)
- TNFAIP1 (TNF alpha induced protein 1)
- IL12B (interleukin 12B)
- CCL2 (C-C motif chemokine ligand 2)
- CCR5 (C-C motif chemokine receptor 5)
- STAT6 (signal transducer and activator of transcription 6)
- FTO (FTO alpha-ketoglutarate dependent dioxygenase)
- APOE (apolipoprotein E)
- MMP3 (matrix metallopeptidase 3)
- TYK2 (tyrosine kinase 2)
- MBL2 (mannose binding lectin 2)
- TGFBR3 (transforming growth factor beta receptor 3)
- HTR1B (5-hydroxytryptamine receptor 1B)
- MCF2L (MCF.2 cell line derived transforming sequence like)
- PRKCA (protein kinase C alpha)
- HTR1A (5-hydroxytryptamine receptor 1A)
- HLA-B (major histocompatibility complex, class I, B)
- GATA1 (GATA binding protein 1)
- SMAD3 (SMAD family member 3)
- HLA-DQA1 (major histocompatibility complex, class II, DQ alpha 1)
- CTLA4 (cytotoxic T-lymphocyte associated protein 4)
- KRAS (KRas proto-oncogene, GTPase)
- LPA (lipoprotein(a))
- NFKBIL1 (NFKB inhibitor like 1)
- CXCL8 (C-X-C motif chemokine ligand 8)
- GLT8D1 (glycosyltransferase 8 domain containing 1)
- IL1B (interleukin 1 beta)
- IFRD1 (interferon related developmental regulator 1)
- ESR1 (estrogen receptor 1)
- IFNA1 (interferon alpha 1)
- TRB (T cell receptor beta locus)
- MMP2 (matrix metallopeptidase 2)
- PTPN22 (protein tyrosine phosphatase non-receptor type 22)
- TNFRSF11B (TNF receptor superfamily member 11b)
- SMAD7 (SMAD family member 7)
- PRL (prolactin)
- SCN9A (sodium voltage-gated channel alpha subunit 9)
- PTH1R (parathyroid hormone 1 receptor)
- SERPINA6 (serpin family A member 6)
- IL2 (interleukin 2)
- FCGR3A (Fc gamma receptor IIIa)
- IL1RN (interleukin 1 receptor antagonist)
- IL1A (interleukin 1 alpha)
- IL4 (interleukin 4)
- TGFB2 (transforming growth factor beta 2)
- SELE (selectin E)
- CRH (corticotropin releasing hormone)
- NOS2 (nitric oxide synthase 2)
- IL11RA (interleukin 11 receptor subunit alpha)
- MMP1 (matrix metallopeptidase 1)
- CCL5 (C-C motif chemokine ligand 5)
- ESR2 (estrogen receptor 2)
- TGFBR2 (transforming growth factor beta receptor 2)
- IL12RB2 (interleukin 12 receptor subunit beta 2)
- TOMM40 (translocase of outer mitochondrial membrane 40)
- ICAM1 (intercellular adhesion molecule 1)
- DUS4L (dihydrouridine synthase 4 like)
- TNFRSF11A (TNF receptor superfamily member 11a)
- TNFRSF1B (TNF receptor superfamily member 1B)
- CTSD (cathepsin D)
- FCGR2A (Fc gamma receptor IIa)
- IL23R (interleukin 23 receptor)
- GATA3 (GATA binding protein 3)
- TGFBR1 (transforming growth factor beta receptor 1)
- EXT1 (exostosin glycosyltransferase 1)
- IDH2 (isocitrate dehydrogenase (NADP(+)) 2)
- IDH1 (isocitrate dehydrogenase (NADP(+)) 1)
- PTPN11 (protein tyrosine phosphatase non-receptor type 11)
- MIF (macrophage migration inhibitory factor)
- IGHV1-69 (immunoglobulin heavy variable 1-69)
- HPBP
- IL12A (interleukin 12A)
- IL6 (interleukin 6)
- CXCL5 (C-X-C motif chemokine ligand 5)
- TGFB1 (transforming growth factor beta 1)
- BDNF (brain derived neurotrophic factor)
- SMAD6 (SMAD family member 6)
- GRP (gastrin releasing peptide)
- LRCH1 (leucine rich repeats and calponin homology domain containing 1)
- AHI1-DT (AHI1 divergent transcript)
- IRF1 (interferon regulatory factor 1)
- TGFB3 (transforming growth factor beta 3)
- IL10 (interleukin 10)
- HLA-A (major histocompatibility complex, class I, A)
- TNFRSF1A (TNF receptor superfamily member 1A)
- GPR22 (G protein-coupled receptor 22)
- HLA-C (major histocompatibility complex, class I, C)
- FAS (Fas cell surface death receptor)
- LMAN1 (lectin, mannose binding 1)
- BCAP29 (B cell receptor associated protein 29)
- L2HGDH (L-2-hydroxyglutarate dehydrogenase)
- EXT2 (exostosin glycosyltransferase 2)
- IGFBP1 (insulin like growth factor binding protein 1)
- TNFSF11 (TNF superfamily member 11)
- COG5 (component of oligomeric golgi complex 5)
- IL1R1 (interleukin 1 receptor type 1)
- AHI1 (Abelson helper integration site 1)
- IFNG (interferon gamma)
- STT3B (STT3 oligosaccharyltransferase complex catalytic subunit B)
- ECE1 (endothelin converting enzyme 1)
- VDR (vitamin D receptor)
- NOS3 (nitric oxide synthase 3)
- PRKAR2B (protein kinase cAMP-dependent type II regulatory subunit beta)

Set: Ollier disease
